GO term: mannosyl-glycoprotein endo-beta-N-acetylglucosaminidase activity
Species: Mus musculus
Database: Gene Ontology annotations
Description: Catalysis of the endohydrolysis of the N,N'-diacetylchitobiosyl unit in high-mannose glycopeptides and glycoproteins containing the -[Man(GlcNAc)2]Asn-structure. One N-acetyl-D-glucosamine residue remains attached to the protein; the rest of the oligosaccharide is released intact.
Identifier: GO:0033925
Parent terms: is a hydrolase activity, hydrolyzing O-glycosyl compounds
Aspect: molecular function
Evidence codes: IBA biological aspect of ancestor; IEA electronic annotation; ISO sequence orthology

Genes annotated directly (1):
- Engase (endo-beta-N-acetylglucosaminidase): enables, IEA; IBA; ISO
